# Mei4 (meiotic double-stranded break formation protein 4)

Organism: Mus musculus
Source: ChIP-Atlas target genes
Method: ChIP-seq peaks within 1 kb of the transcription start site, averaged over public experiments; at most 1,000 genes are listed

Genes ranked by mean peak score (274):
Asmt, Lrr1, Kmt2a, Slc35b1, Tmem267, Nup85, Rbbp5, Sart3, Iscu, Dnaaf10, Pno1, Hspa9, Proser1, Nhlrc3, Gorab, Blcap, Upf2, Supv3l1, Taf9, Rad17, Ak6, Cox7a2l, Hadhb, Hadha, Sec61b,
Alg2, Tbck, Aimp1, Atp5mg, Srd5a1, Nsun2, Rpl21, Smc2, Pdap1, Bud31, Ufm1, Eftud2, Dnaaf19, Phf14, Coxfa4, Pes1, Vcf1, Mtnap1, Zfp661, Mrps5, Sf3b3, Cog4, Stam, Ipo13, Psmd1,
Mrpl11, Dph6, Exosc5, Bckdha, Caprin1, Zranb2, Cactin, Vdac2, Eif2s3y, Psmg2, Cep76, Polr3f, Dzank1, Skp1, Ap3m1, Adk, Ice1, Suds3, Ube2i, Rexo1, Mapkapk5, 2410002F23Rik, Suclg1, Gtf3c4, Ddx31,
Lyrm4, Fars2, Nhlrc2, Dclre1a, Selenof, Hs2st1, Rps23, Ddx39b, Stam2, Tm9sf1, Rpl7, Rps27a, Clhc1, Nme6, Zfp335, Anapc7, Mpp7, Rps12, Rpl35a, Iqcg, Timm22, Rdh10, Fbxo8, Cep44, Snrnp35,
Usp1, Tsn, Vars1, D17H6S56E-5, Sfswap, Eif4enif1, Xpnpep3, St13, Vti1b, Cmss1, Ttc8, Rad51ap1, Ferry3, Pcbp1, Brpf1, Dync1li2, Eif2s3x, Mrps7, Gga3, Fam162a, Mix23, Setd1a, Irgq, Bag6, Harbi1,
Atg13, Ppp1r37, Smarce1, Dctn1, Pi4kb, Ankle2, Arhgap11a, Telo2, Actr10, Ndc1, Psmd12, Tmed1, Gm4925, Arl1, Armc8, Stk32c, Rabl2, Timm9, 2700049A03Rik, Gm51573, Dux, Tex28, Rbks, Babam2, Pde12,
Or7a42, Gm14625, Snx12, Tmppe, Mrto4, Emc1, Zfp991, Rbmy, Rbmyf8, Rbmyf5, Axin2, Gm32856, Zfp729a, Rbmyf9, Fut8, Paip1, Rbmyf7, Rbmyf6, Clcn4, Polr2e, Zfp958, Crppa, Ncln, Mrpl9, Alkbh5,
Pak1ip1, Naf1, Hmox2, Zfp433, Gm32687, Spint5, Rbmyf1, Rbmyf3, Rbmyf2, Hjurp, A730008H23Rik, Zfat, Zfp523, Nup205, Gosr2, Rc3h1, Smim10l1, Oxsm, Ngly1, Tex30, Vmn1r4, Sfi1, Qki, Psmd6, Ccnq,
Ubxn4, Serpinb1c, Kbtbd7, Cdc73, Tax1bp1, Ercc6l2, Phf10, Opa1, Zfp984, Snx2, Zfp119a, Urgcp, Kbtbd6, Mlh1, Mat2a, Epm2aip1, Eif4g2, Rps24, Lipo2, Trmo, Tpp2, Mtpap, Zfp268, Chordc1, Gm13290,
Gm13289, Gm13285, 4930453N24Rik, Zfp961, Gmfb, Gm13288, Arf4, Anapc1, Zfp738, Pex2, Herpud2, Golga5, Ccdc88a, Baz2b, Med21, Pus10, Srp54c, Srp54b, Rel, Stxbp4, Cox11, Mrpl44, Lrig2, Gm38396, Tmem254,
Cs, Zfp91, Lpxn, Edem2, Nabp1, Ppp6c, Zcwpw2, Azi2, Tmem38b, Rbm6, Rabgap1, Ggnbp2, Calm2, Septin2, Hdlbp, Cnbp, Zscan18, Zfp97, Smim8, Galk2, Cops2, Arl4a, Pnisr, Mthfs
